Organism: Homo sapiens
Source: Harmonizome dataset GO Biological Process Annotations 2023
Set type: biological process
Association: gene-biological process associations from curated gene annotations
Measurement: association by literature curation

Genes (12):
FGF23, CYP3A4, UGT1A4, CYP1A1, LGMN, LRP2, CYP27B1, CYP11A1, PIAS4, UGT1A6, CYP24A1, CYP2R1

Gene list: vitamin D metabolic process
The chemical reactions and pathways involving vitamin D, any of a group of related, fat-soluble compounds that are derived from delta-5,7 steroids and play a central role in calcium metabolism. Specific forms of vitamin D include calciferol (ergocalciferol; vitamin D2) and cholecalciferol (calciol; vitamin D3). (Gene Ontology, GO_0042359)
Link: http://amigo.geneontology.org/amigo/term/GO_0042359
